neutrophil extravasation
Canis lupus familiaris, Gene Ontology annotations

The migration of a neutrophil from the blood vessels into the surrounding tissue.

Identifier: GO:0072672
Parent terms: is a cellular extravasation; is a neutrophil migration
Aspect: biological process
Evidence codes: IBA biological aspect of ancestor; IEA electronic annotation

Genes annotated directly (2):
- JAML (junction adhesion molecule like): involved in, IBA; IEA
- PECAM1 (platelet and endothelial cell adhesion molecule 1): involved in, IEA
